Organism: Homo sapiens
Source: TransmiR v3, ChIP-seq

Level 1: binding at a predicted promoter (30):
hsa-mir-4678, hsa-mir-7-3, hsa-mir-12136, hsa-mir-4440, hsa-mir-655, hsa-mir-153-1, hsa-mir-3128, hsa-mir-1301, hsa-mir-101-2, hsa-mir-1302-3, hsa-mir-6753, hsa-mir-5093, hsa-mir-6859-2, hsa-mir-4441, hsa-mir-539, hsa-mir-487b, hsa-mir-889, hsa-mir-7161, hsa-mir-6744, hsa-mir-1185-1, hsa-mir-4660, hsa-mir-1302-10, hsa-mir-1185-2, hsa-mir-885, hsa-mir-4503,
hsa-mir-381, hsa-mir-4793, hsa-mir-2467, hsa-mir-544a, hsa-mir-564

Level 2: binding at a promoter supported by high-throughput data (33):
hsa-mir-1236, hsa-mir-1253, hsa-mir-1914, hsa-mir-3115, hsa-mir-3651, hsa-mir-3680-1, hsa-mir-4438, hsa-mir-4448, hsa-mir-4485, hsa-mir-4506, hsa-mir-4512, hsa-mir-4721, hsa-mir-4727, hsa-mir-499a, hsa-mir-5001, hsa-mir-5009, hsa-mir-5091, hsa-mir-5094, hsa-mir-548o-2, hsa-mir-5697, hsa-mir-591, hsa-mir-647, hsa-mir-6514, hsa-mir-6516, hsa-mir-6759,
hsa-mir-6802, hsa-mir-6803, hsa-mir-6804, hsa-mir-6859-3, hsa-mir-6862-2, hsa-mir-7110, hsa-mir-7111, hsa-mir-762

Transcription factor: MIER3 (MIER family member 3)
